Organism: Mus musculus
Source: CellMarker 2.0
Tissue: Lung
Condition: normal

Marker genes (1):
- Kit (Kit proto-oncogene receptor tyrosine kinase): experiment (PMID 31744834)

Cell type: Megakaryocyte-erythroid progenitor, Lung
Papers: Airway G-CSF identifies neutrophilic inflammation and contributes to asthma progression. The European respiratory journal 2019 (PMID 31744834)
